Relations of Homo sapiens ZNF367 in MSigDB transcription factor motif sets, through Pathway Commons

ZNF367 has its expression controlled by ATF2; ATF3; CREB1; E2F1; E2F4; E4F1; HNF1A; JUN; MAX; MYB; MYC; MYOD1; RB1; SP1; SREBF1; TFCP2; TFDP1; TFDP2.